Organism: Homo sapiens
Source: Harmonizome dataset GeneRIF Biological Term Annotations
Set type: biological term
Association: gene-biological term associations from literature-supported statements describing functions of genes
Measurement: association by literature curation

Genes (21):
COL4A1 NFKB1 CSF2 PARVB MAVS IL6 TLR2 RAB1B PRKCA TLR5 IFNB1 EEF1A1 NAIP NLRC4 RAB1A PRKCE TNF DEFB4A GABARAPL2 CASP3 IRF3

Gene set: legionella
